GO term: L-proline catabolic process
Species: Schizosaccharomyces pombe
Database: Gene Ontology annotations
Description: The chemical reactions and pathways resulting in the breakdown of L-proline.
Identifier: GO:0006562
Synonyms: proline breakdown; proline catabolism; proline degradation
Parent terms: is a L-proline metabolic process; is a amino acid catabolic process; is a proteinogenic amino acid catabolic process
Aspect: biological process
Evidence codes: IBA biological aspect of ancestor; IEA electronic annotation

Genes annotated directly (2):
- put1 (proline dehydrogenase): involved in, IEA; IBA
- put2 (delta-1-pyrroline-5-carboxylate dehydrogenase): involved in, IEA; IBA
